# Folate-dependent fragile site at Xq28

Organism: Homo sapiens
Source: Human Phenotype Ontology gene annotations

The presence of a folate sensitive fragile site at chromosome Xq28.

Genes with this phenotype in their diseases (2):
- FMR1 (fragile X messenger ribonucleoprotein 1): Fragile X syndrome (ORPHA:908, very frequent); fragile X syndrome (OMIM:300624)
- TMEM185A (transmembrane protein 185A): FRAXF syndrome (ORPHA:100974, very frequent)

Identifier: HP:0003564
Parent terms: is a Chromosome breakage
